WBP4 (Homo sapiens): relations recorded in MSigDB transcription factor motif sets

WBP4 has its expression controlled by CEBPG; ESRRA; FOXF2; FOXO1; FOXO4; HNF1A; HNF4A; LEF1; LMO2; MAZ; MEF2A; NFE2L2; PAX2; REPIN1; SP1; TCF3.